Transcription factor: NFE2L2 (NFE2 like bZIP transcription factor 2)
Species: Homo sapiens
Database: ChEA3 tissue library, brain
Content: genes co-expressed with the factor in samples of this tissue

Co-expressed genes (300):
TIPARP, CA12, IQGAP1, OR5H6, SMARCA5, DUSP6, IGFL3, PPP2R2A, DENND2B, RLN2, CBX3P7, C6orf62, ADAM9, NQO1, FNDC3B, CCDC80, WWTR1, ANXA1, GPR83, TMBIM6, CALU, PLOD2, ELOVL2, ELK3, SEPTIN7,
DIO1, EPS8, EHD4, TMEM263, BNIP3P11, FKBP9, SFTA3, SEC24A, AKR1C3, SRGAP2C, RP11-443P15.2, RAB5B, LAMA4, OSMR, PARP14, SPARC, SQSTM1, NBPF10, LIMA1, TM9SF2, LAPTM4A, ABCC9, TCL1B, AHR, AKR1B10,
TRPC6, PLOD1, C1R, ADM, RP11-169K19.1, SLC38A2, CTDSP2, C2orf68, TENT5A, FXR1, PALLD, PCF11, RAB31, LGALS2, CALD1, ARHGAP18, CD164, ATL3, FTL, SLFN12, CD44, PMP22, ANXA2, CAMK2D, PHLDA1,
DOK3, PON2, ETV4, CSF1, GLIS3, RP11-145A3.4, PPIB, SEPTIN2, LHFPL6, CLIC4, HEATR5A, LAMC1, AC011406.2, HEG1, PIK3R4, DAB2, FAM111A, STT3A, ADRA2A, ILK, ITPRID2, ADAM17, GSTM2, SPRY1, KIAA0232,
MYOF, MTND2P19, ITGAV, RHOC, CASP1, TFPI, ITPRIPL2, TNFRSF1A, SEC24D, ANXA5, SDCBP, CPT1A, TAPBP, S100A11, MYO1E, P3H2, PRPF8, HIF1A, ETV5, KIF5B, TASOR, IFI16, CTTN, NEK6, C1S,
GNG12, ITGB1, CASP4, UBE2H, ARHGAP31, F2RL1, LTBP1, TRAM1, ITGB5, IL6ST, MSC, TMEM33, THOC2, NPAS3, SLC39A9, SERPINB6, CD59, STAT3, F3, HSDL2, EMP1, MSN, CTHRC1, TLN1, SNRPGP10,
ADNP, RND3, OSGIN1, SLC34A2, SPRY2, LAMB1, TAGLN2, ASPH, PSMB8, TNFRSF10D, LAMP2, NBPF26, GBP2, IFI44, RP11-12D24.6, EFEMP2, ARSJ, EPHX1, BNIP3P40, PDGFC, PAICS, TRAM2, FHOD1, CYBRD1, RP11-10A2.1,
PTPRZ1, ARHGAP29, CAVIN1, DTX3L, LGALS3, RGL1, ACAT1, CCL2, ACTR3, LRRC8A, EMC1, MARCKS, NIBAN1, SEC22B, PATE4, TEAD1, NHSL1, BROX, REV3L, REEP3, SLC44A1, APOL6, MBNL1, ENAH, RSL24D1P8,
TGFB3, EIF2AK2, SPRY4, CAP1, CFI, AKR1C2, EYA4, RP11-113D6.10, RHOJ, USP32, OR8B4, ARHGAP1, LGALS3BP, PGM3, SNAI2, EMP3, ZNF234, ANXA4, HLA-A, TGFB1I1, TAB2, CD109, TMED5, TNFRSF11B, EFCAB14,
KCNE4, WIPF1, SAR1B, OR8B6P, SPTLC1, TM4SF1, LIPA, NOTCH2, ITGA1, PLP2, IFNGR1, TGFBR2, FBXO28, SLC35A5, EHD2, RP11-793H13.12, ZFX, KAT2B, CDH6, ABCA1, TMEM123, VCL, RNF213, CAV1, FLOT2,
PCOLCE2, CDC42EP3, ZNF224, FOXF1, TFRC, VPS35, PPP1CB, GCLM, ARHGAP12, MTMR9LP, TNS3, SCARB2, CASP2, SRXN1, PARP9, CANX, TNFRSF12A, RPL35AP23, SLC35F5, CAPN2, ACSM2B, SLC1A3, PRPS2, GLIPR1, SLFN11,
NBPF14, TECRL, KTN1, ETS1, ATP6V0E1P2, B3GALT1, P4HA1, TMCC1, SLC7A11, EPCIP, AC013461.1, HACD3, FABP7, BCAR3, APOL4, DDX5, DDAH1, EFHC1, PIEZO1, GALNT10, RAB22A, TRIM25, OGFOD1, CARD16, SEC31A
